Category: mRNA functions: processing: nuclease
Species: Caenorhabditis elegans
Database: WormCat

Genes (35):
C08B6.8 C23G10.2 C46G7.1 dis-3 disl-2 drsh-1 endu-1 endu-2 F21D5.6 F49C12.12 H35B03.2 K12D12.5 M02B7.2 mrpr-1 ngp-1 panl-2 panl-3 pnpt-1 popl-1 popl-4 popl-5 popl-7 R02D3.8 rnh-1.0 rnh-1.1
rnh-1.2 rnh-1.3 rnh-2 rnst-2 xrn-1 xrn-2 Y37E11B.6 Y47G6A.30 Y56A3A.33 ZK632.14
